Panthera tigris tigris: curated Gene Ontology annotations
Source: UniProt-GOA
Evidence codes: ISS sequence or structural similarity

acetylcholinesterase activity (molecular function, GO:0003990)
- BCHE (Cholinesterase): enables, ISS

cholinesterase activity (molecular function, GO:0004104)
- BCHE: enables, ISS
